Organism: Homo sapiens
Source: SMPDB, Enrichment Map gene sets

Genes (30):
- ADRA1A (adrenoceptor alpha 1A)
- ATP1A1 (ATPase Na+/K+ transporting subunit alpha 1)
- ATP1A2 (ATPase Na+/K+ transporting subunit alpha 2)
- ATP1A3 (ATPase Na+/K+ transporting subunit alpha 3)
- ATP1A4 (ATPase Na+/K+ transporting subunit alpha 4)
- ATP1B1 (ATPase Na+/K+ transporting subunit beta 1)
- ATP1B2 (ATPase Na+/K+ transporting subunit beta 2)
- ATP1B3 (ATPase Na+/K+ transporting subunit beta 3)
- ATP1B4 (ATPase Na+/K+ transporting family member beta 4)
- CACNA1A (calcium voltage-gated channel subunit alpha1 A)
- CACNA2D2 (calcium voltage-gated channel auxiliary subunit alpha2delta 2)
- CACNB1 (calcium voltage-gated channel auxiliary subunit beta 1)
- CHRNA4 (cholinergic receptor nicotinic alpha 4 subunit)
- CHRNB2 (cholinergic receptor nicotinic beta 2 subunit)
- DRD1 (dopamine receptor D1)
- FXYD2 (FXYD domain containing ion transport regulator 2)
- GRIN1 (glutamate ionotropic receptor NMDA type subunit 1)
- GRIN2A (glutamate ionotropic receptor NMDA type subunit 2A)
- GRIN3A (glutamate ionotropic receptor NMDA type subunit 3A)
- HTR1A (5-hydroxytryptamine receptor 1A)
- KCND2 (potassium voltage-gated channel subfamily D member 2)
- KCNIP2 (potassium voltage-gated channel interacting protein 2)
- OPRM1 (opioid receptor mu 1)
- PCSK2 (proprotein convertase subtilisin/kexin type 2)
- POMC (proopiomelanocortin)
- SCN10A (sodium voltage-gated channel alpha subunit 10)
- SCN1B (sodium voltage-gated channel beta subunit 1)
- SLC6A2 (solute carrier family 6 member 2)
- SLC6A3 (solute carrier family 6 member 3)
- SLC6A4 (solute carrier family 6 member 4)

Pathway: Carfentanil Action Pathway
Identifier: SMP0000414
